Gene set: Buspirone
Species: Homo sapiens
Database: Enrichr library IDG Drug Targets 2022
Set type: protein targets of a drug or compound
Resource: https://drugcentral.org/

Genes (26):
KCNH2, SIGMAR1, DRD4, CYP3A4, DRD1, HTR1D, ADRA2A, ADRA1B, HTR1F, ADRA1D, PGRMC1, HTR7, HTR2A, HTR2C, DRD2, ADRA2C, ADRA1A, DRD5, SLC47A2, HTR2B, SLC47A1, DRD3, HTR1B, ADRA2B, HTR1A,
SLC22A2
